Organism: Caenorhabditis elegans
Source: WormEnrichr library GO Cellular Component 2018
Set type: genes annotated to a Gene Ontology cellular component

Genes (15):
- clic-1 (Clathrin light chain)
- copa-1 (Coatomer subunit alpha)
- copb-1 (Coatomer subunit beta)
- copb-2 (putative coatomer subunit beta')
- copd-1 (putative coatomer subunit delta)
- cope-1 (Coatomer subunit epsilon)
- copg-1 (Coatomer subunit gamma;putative coatomer subunit gamma)
- copz-1 (putative coatomer subunit zeta)
- ncap-1 (NECAP PHear domain-containing protein)
- npp-20 (Protein SEC13 homolog)
- rfgp-2 (ARF GTPase activating Protein)
- sar-1 (Small COPII coat GTPase SAR1)
- sec-23 (Protein transport protein SEC23)
- sec-31 (WD_REPEATS_REGION domain-containing protein)
- Y41C4A.11 (LITAF domain-containing protein)

Gene set: vesicle coat (GO:0030120)
